Gene set: Interstitial nucleus of Cajal
Species: Mus musculus
Database: Enrichr library Allen Brain Atlas
Set type: genes expressed above or below the brain average in a brain structure
Resource: http://www.brain-map.org/

Up-regulated or higher (301):
Coq9, Kdm4d, Zscan29, Fcgr2b, Ttc34, Selenov, Thada, Pde8a, Pus7, Chst3, Slc13a2, P2ry13, Gem, Gins1, Adra2c, Glrx5, Hacd4, Ccnj, Fggy, C1ql2, C1ORF233, Ghsr, Ccdc61, Slc25a10, Npas1,
Kifc3, Slc6a3, Alg9, Grin3a, Ppm1n, Zfp622, Ints4, Ebpl, SERPINB4, Klrd1, Pcdhb3, Or6f1, Elovl5, Ugt8a, Zfyve16, Sirt4, Apeh, Nrip2, Osbpl9, Rchy1, Adamts16, Zfp521, Neurl3, Vamp1, Ankrd34b,
Dgkq, Agrn, Fam8a1, Vps52, Or51s1, Sacm1l, Xrcc3, Ints3, Npas3, Adipor2, Tm4sf20, Adamts10, Tubgcp3, Ntn4, Tyrp1, Cmas, Bbs4, Tarm1, C17ORF98, Zfp639, Angptl1, Pigl, Slc39a13, Opalin, Slc18a2,
Parp16, Serpini2, Gstm1, Etfa, Sh2d7, Rassf1, Inpp5j, Slc38a2, Ddx47, Mrgprd, Esrrb, Slc39a6, Hoxb8, Slc25a41, ZNF454, Bpnt2, Cgref1, Ccdc120, Tsfm, Nol7, Tubgcp5, Itgae, Tmco1, Pnoc, Rimkla,
Chdh, Fmnl3, Ca13, Ret, Fndc5, Setdb1, Lancl3, Cops3, Kcnh8, Ippk, Gyg1, Fez2, Dync2h1, Trim14, Tnk2, Twist2, Poc1b, Fcf1, Oprd1, Or5a1, Hsdl1, Stard9, Lrrc24, Fzd9, Iscu,
Rln3, Setx, C14ORF166, Cdh1, Cfb, Gabpb1, Ddx39a, Adss1, Dio1, Pkhd1l1, Ly6g5b, Adarb2, Tgds, Tmx3, Spin4, Htr2b, Trip11, Ptger1, Or11h6, Invs, Rassf4, Vps18, Ntn3, Krtcap2, Mtx2,
Hcrtr2, Or4n5, Nipal4, Egf, Usp39, Ang, Cd69, Vamp3, Il33, Plb1, Mrpl35, Acmsd, Nacc2, Pole, Ttc39a, Elovl6, Ltbp3, Unc5b, Gpsm3, Spo11, Mark4, Ctbs, Pilrb1, Kctd8, Tmtc4,
Spg7, Acaa2, Drd2, Ebf3, ZNF773, ZNF397, Tdp1, Bnip2, Galntl5, Psmb1, Exosc10, Nrbp1, Rgs10, Trmt2b, Clptm1l, Rassf6, Fam81b, Vav2, Th, Cdh22, Ctxn2, Rfx7, Serpinf1, Zfp24, Ucn,
Tmem89, Acadl, Auh, Aldoc, Fam161a, Otoa, Teddm1a, Foxa1, Rasl11a, Gjb3, Nhlh2, Snx6, Tmbim1, Ccdc116, Sack1d, Tmem40, Sufu, Rpp25, Lss, Ccdc89, Wwp2, Col11a1, Dis3, Nop10, Atpaf2,
Mgst2, Cnksr1, Adam30, Kntc1, Myo1f, Ptcra, B3galt5, Mrpl34, Dnaaf19, Cd83, Timp4, Ankrd55, Fundc1, Olig3, Cbfa2t3, Arhgap19, Mapk1ip1l, Tmem39a, Col16a1, Prss21, Orai1, Capza1, Trim8, Usp54, Bcat1,
Zfp2, Pgrmc2, Trabd, Crebzf, Taar5, Ankrd24, Hmx3, Dnase1, Pnliprp1, Or6n1, Ddc, Adgrv1, Antxr1, Arhgap12, Asnsd1, Bap1, Bcas1, Vmo1, Dusp10, Sfn, Clic6, Vapb, N4bp3, Rxfp3, Gch1,
Map4k2, Dnpep, Cdhr2, Ap3m1, Lefty2, Ifit1, Amtn, Ttll10, Nlrp12, Pptc7, Dap3, Gatad1, Tgfbr1, Nsun4, Ak7, Mrpl19, Synj2bp, Dctn4, Qtgal, Grm8, Ppip5k2, Pcdh11x, Stard10, Postn, Nenf,
Stk39

Down-regulated or lower (300):
Vsig10l, Rnf133, Mtmr2, Hoxb2, Cftr, Krt34, Fuz, Il23a, Cmtm7, Zbtb39, Creb3l2, C3ORF30, ZNF446, LOC100129520, Hs3st3a1, Slc35f4, Eya2, Yipf7, Thoc1, Clec4n, Prr16, Ms4a2, Slc38a11, Or10s1, Lgals4,
Fabp1, Slc16a7, Has1, Zfpl1, C1ORF146, C3ORF62, Itih4, Cd209a, Taar2, Ocm, Mthfs, Plxnd1, Supt7l, Tomm40, Or1l8, Krt7, Pkd1l3, Ttc9b, Cbln3, Cimip2b, Mtx1, Nup37, Poli, Tmem37, Lca5l,
Hoxb9, Tnfaip8l2, Rbp1, Grxcr2, Lpar5, Tgm1, Rfc4, Ntrk1, Sox30, Cd93, Ankrd45, Cldn4, Cyb5d2, Tmem144, Brms1, Kcnk15, Taf8, Adra2a, Slc25a38, Adgrd1, Cd38, C19ORF40, Pros1, Trim38, Zpld1,
Tprkb, Hbp1, Alkbh4, Wdr41, Prss46, Fmod, Npl, Hoxc5, Elovl3, Ms4a1, Sult1b1, Sgca, Ccl22, Cd70, MMP23B, Nt5c1b, Rfx4, Rs1, C3, Pof1b, Arhgef26, Tnfsf8, Igfbp1, Akap14, Nxn,
Itpripl1, Mstn, Fcmr, Smyd1, Nr3c1, Alg10, Il24, Foxo1, Cd300e, Manea, Pla2g2d, Megf10, Trh, Prrg1, Stx2, Slc12a4, C2ORF81, Gpr143, Scgb3a1, Ndp, Hnrnpa2b1, Alox12, Pdcd5, Inpp5d, Evpl,
Ogg1, Mill2, Bet1l, Trp53rkb, ZNF705A, Pcdhga6, Or5i1, Rasl11b, Galnt4, Dusp23, Nemp2, Mogat1, Il1a, Ecm2, Tec, C17ORF97, Cep57l1, Tssk4, Lcmt2, C16ORF93, Lama5, Hao1, Dpep1, Dtx2, Gpr63,
Slc17a3, Or4d5, Saxo2, Lif, Afp, Coro1a, Gnrh1, Atp10a, Hoxd4, Ggps1, Cct6b, Gdnf, Cd209b, Nat2, Manbal, Cep57, Itih1, C1ORF234, Htr6, Lrrc36, Slc25a45, ZNF362, Crygb, Smad3, Gcat,
Pabir2, CXORF57, Tdrd3, Tsnaxip1, Tst, Actn2, Cdca5, Cdkl3, Def6, Gata6, Trim45, Hdac10, Vwa3b, Prokr2, Or13a1, Or51a7, Mocs3, Cldn8, Ddx46, Fbxo48, Triobp, Asb10, C1ORF162, Clca2, Marchf9,
Trim42, Rpl37, Atp23, Cpn1, Rgmb, Oc90, Trpm8, Arl13b, Elmo3, C7ORF34, Lrrc23, Spef2, CXORF65, MAGEA11, Or13j1, Lrrc63, Grk1, Fam162b, Calml4, Cd28, Ms4a5, Cd96, Lyg1, Fbxo6, Ckmt2,
Tmem150b, Neurod2, Gnpda2, Hpse, Pigw, Krt25, Ptgr1, Tlr6, Ddn, C11ORF85, Trim55, Rangrf, Hp, C1ORF106, Tmem107, Gata4, Dapl1, Hycc1, Stk26, Acot1, Rbpms, Il17rd, Mob1b, Spata21, Ttll3,
Ada, Smpx, Slc15a2, Slc44a4, Xrcc2, Saxo4, Fbxo17, Pdlim4, Esr2, Rims4, Hc, Gbp4, Septin6, Zfyve26, ZNF420, Mmp8, C8g, Nck1, Scamp2, Nlrp3, Cpa1, Tktl1, Obscn, Ccr10, Elp4,
Tlr3, Vsx1, Ano9, Gna15, Il1rl2, Tmco5a, Dnajb13, C2cd4a, C1ORF74, Slc6a2, Mavs, Acer1, Or2t1, Kif17, CYP4A22, Nid2, Prkag3, Myl2, Necap2, Pola1, Thbs1, Npr1, Polr2g, Fam178b, Thrsp
